GO term: ribosomal subunit export from nucleus
Species: Xenopus tropicalis
Database: Gene Ontology annotations
Description: The directed movement of a ribosomal subunit from the nucleus into the cytoplasm.
Identifier: GO:0000054
Synonyms: ribosomal subunit export from cell nucleus; ribosomal subunit export out of nucleus; ribosomal subunit transport from nucleus to cytoplasm; ribosomal subunit-nucleus export
Parent terms: is a ribosome localization; is a nuclear export; is a establishment of organelle localization; part of ribosome biogenesis
Child terms with annotated genes: ribosomal large subunit export from nucleus (5); ribosomal small subunit export from nucleus (5)
Aspect: biological process
Evidence codes: IBA biological aspect of ancestor; IEA electronic annotation

Genes annotated directly (3):
- eif6 (eukaryotic translation initiation factor 6): involved in, IBA
- lsg1 (large 60S subunit nuclear export GTPase 1): involved in, IBA
- ran (RAN, member RAS oncogene family): acts upstream of or within, IEA | involved in, IBA

Further genes annotated to more specific terms (7):
- ltv1 (LTV1 ribosome biogenesis factor)
- npm1 (nucleophosmin (nucleolar phosphoprotein B23, numatrin))
- nop9 (NOP9 nucleolar protein)
- nup88 (nucleoporin 88kDa)
- nmd3 (NMD3 ribosome export adaptor)
- xpo1 (exportin 1)
- sdad1 (SDA1 domain containing 1)
